Organism: Homo sapiens
Source: Harmonizome dataset DepMap CRISPR Gene Dependency
Set type: cell line
Association: gene-cell line associations by sensitivity of cell line to gene knockdown
Measurement: relative cell proliferation

Genes (289):
LAX1, SWT1, HLX, TRMT1L, MAP3K21, RNF2, CDH11, PASD1, KDM5B, TMTC4, ACVRL1, ACY1, ELF3, PCDH1, MUSTN1, SNAP47, ZNF281, PANX2, ABHD8, C17orf107, SBSPON, MSN, TMEM106C, DNAI7, TRABD,
DCUN1D4, DLG3, ZMYM4, TP53BP2, ENG, GPBP1, USH2A, MANSC1, FBXO27, LYSET, ESRRG, RTL8A, SENP7, CXorf58, DOCK5, APBB2, LIFR, ZNF24, C1QL2, HIC1, ATP2C1, STAP1, GPIHBP1, LHX1, ACOX2,
SMYD5, CBX3, NHEJ1, TM7SF3, KHDC1, SH3BGR, ZFP1, MARK4, SLIT3, RBM5, PCYT1B, ARL14EP, GNPTAB, OR51A4, CHIT1, ERP29, SLC2A13, ETV6, ASPHD1, TTC23L, IFT27, POFUT1, AP4B1, ABCD2, PARP14,
TSSK6, UGT2A3, TLR9, PCGF2, RSU1, USP48, ANKAR, GLRX2, UQCC5, ZNF32, LBX2, GAPT, RARRES2, KLK14, ATG4B, PDGFRA, DDX43, CISD3, NECTIN3, ZC3H10, F2R, TAX1BP3, ATG101, S100Z, DNTTIP1,
HEATR5B, VTA1, ZNF285, NEMP1, CERS1, LRRC59, TSPAN17, OR13C5, GALNT13, OR5B12, NGB, MARCHF8, NKX6-2, ZNF133, EHBP1L1, NECAB3, MAPK14, DUOX1, SSBP2, CST6, TUSC2, ZBTB9, CPLX1, GNS, BZW1,
MEMO1, PFKL, IAPP, PIK3R3, FANCE, REEP2, PLPP1, BID, RAPH1, RNF41, PLK2, TBC1D32, PTP4A2, TSC2, IFNA7, TXNIP, FKTN, FEM1A, TSPAN6, YJEFN3, MINDY2, VIT, EGR4, CYP7A1, FASTK,
CCDC85B, ENTPD6, MKRN3, BCAR3, PITPNM3, IPO5, NALF2, CREG2, KGD4, CRK, SDCCAG8, HSPB1, SNX32, ELMO2, FAM193B, LYPLA1, MPHOSPH6, KRTAP6-1, AQP12B, OR13C9, UBALD1, PSME1, MUC1, TDG, TMEM134,
ATXN7L3, HMG20B, RXYLT1, KLHL15, NOXO1, PPHLN1, UGT2B11, GPR37L1, PPP1R21, RIC8A, DGKI, FADS1, TMEM234, RNPEP, GSTT2B, PRR22, SCRT2, IFITM2, OR5A1, MVB12A, PRICKLE1, OSER1, ASGR2, LHX8, PAPLN,
PROS1, ARL4A, C3orf38, SMARCC1, ACOT12, OGFOD1, SPCS1, MKLN1, BAHD1, CYS1, SULT1C4, TMEM98, RPL41, SCRN1, IPO4, SPNS1, AKAP9, SUFU, GP1BB, ATP5MC2, ZDHHC5, FKBP11, LLGL1, TTBK1, AQP6,
ADCY6, RNF148, PFKFB4, HOXA3, AKR7A3, SETDB2, SMAD3, DSE, PMM2, SERPINA5, POU4F2, AGAP9, FAHD2B, WFDC9, C11orf68, TRIM65, MYRF, ERICH5, PCNP, ELMOD3, DPP3, B3GALT4, C9orf43, CARD8, EDAR,
CRLF3, CXCL1, CDK5R1, TMEFF2, ZNF771, ANKS6, KCNJ8, MACROD1, GNAT1, TMEM117, KCTD20, RPS6KA4, SLC15A3, CIRBP, SLC35A5, RARRES1, B3GNT1, GTF3C6, POGZ, OVOL1, TMUB2, PLEKHG3, COMT, FRG2C, MMP10,
CCDC88A, PRTN3, THUMPD1, FMNL2, THSD1, OR4D6, FSIP2, JOSD2, CLCNKB, DDX60L, TOMM5, HSD17B14, PRKAG1, MSH2

Gene list: HKBMM
Meningioma cell line (Cancer Dependency Map)
Link: https://depmap.org/portal/cell_line/ACH-002070
